Gene set: ICSBP
Species: Homo sapiens
Database: Harmonizome dataset MotifMap Predicted Transcription Factor Targets
Description: interferon regulatory factor 8. Interferon consensus sequence-binding protein (ICSBP) is a transcription factor of the interferon (IFN) regulatory factor (IRF) family. Proteins of this family are composed of a conserved DNA-binding domain in the N-terminal region and a divergent C-terminal region that serves as the regulatory domain. The IRF family proteins bind to the IFN-stimulated response element (ISRE) and regulate expression of genes stimulated by type I IFNs, namely IFN-alpha and IFN-beta. IRF family proteins also control expression of IFN-alpha and IFN-beta-regulated genes that are induced by viral infection. [provided by RefSeq, Jul 2008] (NCBI Entrez Gene Database, 3394)
Set type: transcription factor
Association: target gene-transcription factor associations predicted using known transcription factor binding site motifs
Measurement: association by computational motif search

Genes (25):
- ABCG5 (ATP binding cassette subfamily G member 5)
- ARHGAP30 (Rho GTPase activating protein 30)
- CUTA (cutA divalent cation tolerance homolog)
- CXXC5 (CXXC finger protein 5)
- DAAM2 (dishevelled associated activator of morphogenesis 2)
- FAT4 (FAT atypical cadherin 4)
- FGL2 (fibrinogen like 2)
- GDA (guanine deaminase)
- GRK6 (G protein-coupled receptor kinase 6)
- GSTO2 (glutathione S-transferase omega 2)
- HEY2 (hes related family bHLH transcription factor with YRPW motif 2)
- KAT2A (lysine acetyltransferase 2A)
- LMO7 (LIM domain 7)
- LOC644145
- MEP1B (meprin A subunit beta)
- PARP10 (poly(ADP-ribose) polymerase family member 10)
- PBXIP1 (PBX homeobox interacting protein 1)
- PLEKHH1 (pleckstrin homology, MyTH4 and FERM domain containing H1)
- RTP4 (receptor transporter protein 4)
- SCARNA20 (small Cajal body-specific RNA 20)
- ST7 (suppression of tumorigenicity 7)
- TLK2 (tousled like kinase 2)
- TPCN2 (two pore segment channel 2)
- USP42 (ubiquitin specific peptidase 42)
- ZBTB20 (zinc finger and BTB domain containing 20)
